p2 portion of the parabrachial pigmented nucleus
Mus musculus (genes given as human orthologs), Harmonizome dataset Allen Brain Atlas Adult Mouse Brain Tissue Gene Expression Profiles

Set type: tissue
Association: gene-tissue associations by differential expression of gene across tissues
Measurement: gene expression by in situ hybridization

High expression (676):
CFAP107, TTC5, GASK1A, DNAAF19, CHCHD1, CMBL, F2R, LPCAT1, PPM1N, QRICH2, NEDD9, NUP155, PPP3R2, PLA2R1, LRCH1, KCND3, RMDN2, ANXA1, SUFU, MBOAT1, KRT40, CREBZF, TWIST2, SACK1D, KANSL1L,
ERBB4, KLHL1, B3GALT4, XRCC3, KMT5B, IFIT1, CCDC138, SLC6A3, FOXA1, OPRK1, PLB1, MSH3, TNFRSF10A, EFCAB5, DRD2, IDI1, CNTN1, POM121L2, ADGRV1, RET, DLGAP5, IQCJ, CHRNA1, QPRT, SHCBP1,
CNTNAP4, ADGB, HGD, NTSR1, FAM167A, P2RX3, DNHD1, NAGS, ZNF180, RNF135, PRPF40B, SERPINE2, DDC, TACR3, FAM3C, CXCR3, GLCE, DNTT, HMX3, APBA1, CAPN13, NTF3, CYS1, IGSF10, CEBPG,
AP1S3, SDC2, ANKRD34A, HEPHL1, CHCHD5, GUCY2F, BLOC1S4, GCH1, PCDHA2, NUDT11, EN1, CISH, PBDC1, SERPINA11, ABRA, NSRP1, UBE2J1, BIRC3, SLC39A4, SELP, DECR1, RPL31, LSAMP, BATF3, CPXM1,
IL31RA, ISL2, SIRT4, CFAP97, CCDC158, SPMAP2L, FAM181B, YTHDC2, SAT2, GRP, SNX30, HACD1, TBC1D4, USP37, PTCRA, CHRNA5, SLCO1B3, NTN1, EQTN, EBPL, C1QTNF7, CGREF1, CRYBG2, NPBWR1, CDCA4,
C4orf36, MCEMP1, METTL9, TXNDC17, LTBP1, SYNGR3, KRT1, CAPZA1, TCTA, SERPINA10, NMRK2, TMTC4, CASR, ASNSD1, SLC26A5, MAPK1IP1L, CHRM5, CTNNA1, NOX4, CLPTM1, LIX1, LRRC3B, PICK1, STX17, PITX2,
FDFT1, COL11A1, RRH, RPL26, NRIP2, TM9SF4, ARRDC2, C2orf80, RPS8, CCT3, OR4D5, FGF3, CASTOR2, IRGQ, PRSS50, OR52H1, THUMPD2, SLC6A19, DDX3X, TIMCC, UGT1A1, SEPTIN12, MOSPD3, GET1, CDH4,
A1BG, SRPK3, VPS28, ZC3H12A, SCN7A, GTF2A1L, SAG, FMNL3, FAM149A, LRRC55, OS9, ANKK1, PCDHB3, OBI1, PTGER1, CHRNB3, DBX1, MED11, ACMSD, VHL, CHAF1B, FGF21, POLE, GYS1, DLK1,
WASF3, LIN28B, UAP1L1, PRKX, MEX3C, SLC46A2, PACC1, CCDC171, IFNLR1, AURKA, NHLH1, SERAC1, GLRA2, WWOX, PALMD, GFRA1, BRCA2, RUBCN, GRIP2, CASP9, XYLB, SYCE3, MOSPD2, CCNJ, WNT5A,
ZNF622, PSME3, DENND3, CLEC4D, ZSWIM2, EBF3, DCTN3, FAM184A, CHRNB1, TMEM179B, FAH, INCENP, COL19A1, VIT, ZNF628, RIPK2, CLINT1, ALDH3B1, SCX, CMKLR1, ZNF91, TMPRSS11A, RSPH3, FCF1, CHRDL1,
RPS27L, TRIP11, PIGL, CNOT11, CARMIL3, RBM11, FDPS, HMCN1, EIF4G2, CARF, ZNF618, PAPPA, GGCT, PUSL1, CDC16, DNA2, KPLCE, PBX3, AIDA, TUBGCP3, CPNE1, MPZL3, SLC16A9, MAD1L1, ACTR6,
IRF8, GHSR, C19orf38, DTX3L, NCAPG2, MAP9, PRORP, MCC, SPCS1, DNAJC12, GOLGA7, KCNS3, HPGD, PJVK, AKR1B1, FHIP1A, ADAM30, ALDH1A3, GARNL3, NAV1, CTXN2, RGS17, CCT5, FAM185A, RSAD2,
REG1A, CFAP300, HJV, CABYR, VWC2L, YWHAQ, TBATA, TMEM165, CDHR2, NR2E3, G6PC3, PLOD2, TDRD7, ZNF296, OR7A17, CCDC8, ANKRD11, EPO, NSUN4, EPCAM, LGALS3, RAP1B, EPHA5, ZBED5, RAD51B,
TMEM209, CFAP251, BNC2, CDC14A, IL6R, SCRG1, PCYOX1L, MVK, RAB9A, SSNA1, BACE1, CD69, IDO1, RCHY1, DGAT1, DDX21, ASB15, ST6GALNAC3, FABP5, GGCX, EPHB4, ZMYND19, CTH, CBLC, NEO1,
MAGEE1, EPB41L4A, TPO, SPMAP1, RNASE2, SCN3B, FAM3B, PLAAT1, RAI14, SDAD1, CRELD1, GALNTL6, DCTN4, AGPAT2, AP1M2, PSME1, AP2M1, ZNF773, SLC23A2, MS4A8, PANX1, KCNH8, PLCXD2, TEX11, SEMA4D,
BPNT1, CD93, CLSTN2, SPRYD7, DNAJB8, PRMT2, IFI16, SUCO, HK2, CTNNA3, ZNF786, XPC, HPSE2, HIP1R, PPY, ORMDL3, SYCE2, CRYBA2, ACRV1, CD180, NDNF, SNCG, PRSS58, NDFIP1, RASA2,
ZFHX3, AP3M1, RPS17, HOXD8, PLEKHF2, FAM50A, ANKRD65, RRM2B, SNX10, MAB21L1, KCNJ6, ITGB1, EID2B, MGAT2, MINDY1, LILRB3, VPS72, DCSTAMP, PTGER2, MED19, KBTBD2, PEA15, ACSL3, NTAN1, BTNL9,
MICU3, ANGPTL1, TMEM217, SLITRK4, OASL, TMEM184B, RAPSN, MCRIP1, MOB3B, OR51B6, OPALIN, CANX, LAMTOR2, PHLPP1, DHX34, NFE2L1, C1orf146, EBF2, RNASE13, LAIR1, VPS52, LOC102723903, SAMHD1, HSPA13, TSPAN6,
CSHL1, GPR146, POLB, PTH1R, SNTB1, DMRTA1, KANK4, ITGAE, BLOC1S2, RNF222, GNRH1, MRPL35, RCAN2, TMEM229A, CHAF1A, DAND5, SLC18A2, CCT4, DPYSL2, FABP4, VASH2, DDAH1, YEATS4, IGF2R, SUSD1,
ANTXR2, PTK6, ITFG2, SMTNL2, SULT6B1, XIRP2, CD200, BBOF1, CDH20, RASA1, CLTRN, SSBP1, ZNF395, C6orf141, CENPU, PARM1, AKR7A2, CDKN1B, LCLAT1, GRPEL2, ACACA, MBD6, ZDHHC5, RECQL5, DENND2B,
DES, ZFYVE16, RIT2, ZDHHC9, DENND2C, STAT6, JADE2, SPG7, SERPINI2, MIER1, ALDH1A1, SMARCA1, TIMM29, YES1, TOP3A, CHRNG, USP29, DNAJB4, BTF3L4, ASIC3, SEMA4B, C14orf119, CERT1, KCNQ4, MYO1G,
GPR65, CCDC89, PSME3IP1, PNPLA2, FASTKD1, LRRC30, TMEM126A, RIMKLB, HAUS6, SMPDL3A, ACTL7B, DOCK6, GNRHR, CFAP77, NLRP12, TNNI1, PPARD, PIGY, TBC1D25, TVP23A, BMP10, TRIM6-TRIM34, PRKAR2A, ZBBX, BNIP3L,
RSBN1, IRF6, CST8, UCHL3, IL2RA, MPV17L2, USP20, RRAGB, SLC25A42, DNER, GDF5, BCL2, BTBD7, TBC1D10C, ERG, PGK1, MXD3, BCAP29, DAPK3, TRNT1, KCTD21, SYPL2, PCDH9, KCNG3, KXD1,
VAMP3, MTX2, WTIP, NRARP, CABP4, SERPINA12, CST7, NOXRED1, CHRNA4, ZSCAN10, C4orf33, GDPD3, APBB3, FAF2, A4GALT, GPR22, CLU, HAUS2, SYNGR1, PLEKHH2, GPR183, TMEM127, TFR2, RPL6, NRBP1,
BLOC1S5, IDS, MRPL50, APBA3, ALDH18A1, AQP3, ST6GAL2, FTSJ3, FGF13, TNN, CDK18, SDSL, TRHR, NGRN, RPS14, MSMO1, OGFOD3, SLC10A4, PYY, SCG2, LYZL4, GOT1L1, BCL2L2, CCDC73, NKG7,
NRSN1, BAG2, RAB3C, CBLN4, NOL7, ANTXR1, PPP2R5D, SETDB2, BEND3, SLCO1A2, BEND7, ODF4, RAB3IL1, GRINA, GUCY2C, TSPAN8, QTGAL, COLEC12, REXO2, CADM2, LRRN4CL, IGSF5, AQP8, SPTSSA, AGPAT4,
ZNF23, CHCHD4, CST6, PTHLH, MLLT1, FIG4, LPL, ADH4, LOX, TMEM89, ATE1, CLDN9, ANKRD52, SNAPC5, ABHD4, AK2, ALAS2, GFI1, USP39, FSCN3, AK3, RCAN3, EN2, SLC25A43, GAP43,
TADA2B

Low expression (554):
HIF1AN, SOX30, ZNF469, ITPRIP, ATL2, SACK1A, HUS1B, NFAM1, MAP3K14, SORBS1, ELAPOR2, KRT34, INAVA, RIBC1, KATNIP, GEN1, FYCO1, JAZF1, PGBDF, CAPG, MRPL41, PSMD8, ZNF800, DNAAF5, SLC39A2,
AMIGO3, LACTB, LMNB1, MAPK14, TEX55, DNAH10, ADORA1, ADAMTS13, PRADC1, FBXO16, TNS4, FAM228A, GPR141, ADAM2, SCN11A, EFHC1, KDM5C, HEBP2, TNNC1, FBXO46, PIM3, PRR3, B3GNT2, SUN3, ABCA6,
JPT2, DCBLD2, SELENBP1, SPIRE1, WNK4, GALNT4, GPR63, OAS3, GDNF, NPB, TOMM40, NCAPH, CCDC121, FOXR2, VPS13B, NUDT13, COL20A1, HP, DUOX1, WBP11, PADI4, DDIT4, MANBAL, ITPA, HFM1,
DUSP18, LAPTM5, SLC17A5, CIC, KCNK6, SHBG, ARL8B, CENPT, ITGB1BP2, MRPL4, TMC7, LY96, SLC26A9, TBX4, FAM149B1, LGR4, PLEKHO2, PLA2G4F, RTN4RL2, VAMP8, VAMP7, PPIL4, ASXL3, VPS45, CATSPERG,
ADGRD1, ULK1, POLR2E, C8G, SELENOO, RPUSD1, OCM, MAB21L4, TRIM29, GSKIP, CCHCR1, FAM180A, KRT79, TBXA2R, SYVN1, RFX2, ADGRG7, MEAF6, CA5B, DDN, UNC45A, GLB1L2, DIXDC1, PRRG2, RTN4R,
RBFOX1, CEP295, SEC16B, VNN1, LCP1, YRDC, MSTN, TNNI2, NRAS, MDFIC, HKDC1, TMEM60, ANKRD35, CYTH2, TDO2, ADGRE1, SLC38A9, ZNF729, FOXRED2, PIN4, TRMT13, PSMD12, CA7, IQGAP3, IDE,
RBMX, PEBP4, CA11, SIL1, KLF8, PTPRS, SLCO2B1, TBC1D22B, DPF3, GUCA1B, SNTB2, TWIST1, NASP, ATP2B1, DPP3, MED25, GOLT1A, ATP4B, ODAD3, EIF1AD, FIRRM, JMJD6, RNF20, BTBD2, S100A14,
FGD4, SPIN4, TENM4, CLBA1, TAF3, OR5AR1, KLK8, ZNF148, MAFB, TRIB1, LRRIQ3, THRSP, CELSR1, F2RL3, ZNF408, LOC101929469, TMEM267, BCL9L, TESC, GSAP, LCMT2, JAGN1, MORC2, PTBP3, GORAB,
NIFK, CSTF1, SLCO4C1, FOXK1, AASDH, EYA2, KCTD17, LGALSL, TNFSF12, ARMC3, TNFAIP8, KIF2B, DPP7, MBIP, MRO, HIRA, C16orf46, KLF12, CCR5, VEGFC, PGM5, TRIM11, AP4S1, IQCC, TEX56P,
TBC1D2, RBM26, TCEANC2, NPPC, MEPE, SKA1, CYB5R2, SLAMF6, ABHD16B, HSF1, ACR, SP6, TECRL, UCMA, BCL2L11, HABP2, PRR29, CCDC70, CEP76, ACP3, WDR83, PLEC, ZWILCH, HECW1, ISLR2,
ARL13B, GEMIN8, RAPGEF2, ADORA2A, CABLES1, STEAP1, NUDT22, DHRS7, METTL13, AXIN2, LOXL2, RAMP3, KLHL41, SLC15A1, MLLT10, DACT1, OR5I1, C6orf120, WDR54, FAM20A, NAB1, SNTG2, DSC1, TNFRSF13B, IL6,
SEMA6B, ARHGAP32, DGKI, SVOPL, HTRA1, NAPA, C8A, CCDC146, ZMYM1, PSMD6, STPG3, CFAP299, LIPK, SMARCA4, CCDC59, RAB3D, WDR82, AWAT1, LCOR, FKBP7, RGS7BP, RUVBL2, CYP4A11, BRAF, TADA1,
VSIG4, SPATA22, SLC41A1, DMRTC2, MTDH, RGS14, ACE2, SLC13A4, EIF2A, UPK2, FOXI2, LRRK1, NAALADL1, ASXL1, SF3B3, EPC2, GALK2, CSTPP1, CCDC14, PDE7B, TARDBP, PRPF8, MLEC, ACSM3, EDN2,
THYN1, TMEM174, SLC30A3, LATS1, HOMER3, CXCR6, MAN2A2, SLC10A5, CDC42BPA, BDKRB2, PSMB6, DNAJB14, MAP3K5, ERMAP, FUT2, CREBBP, UBA1, KCNMB1, GALNT17, ADAMTS20, LIAT1, DHRS7B, NFKBIZ, SNIP1, CPM,
RUNX1T1, INSM1, SF3A3, KRT4, SSPN, RAB4B, RNF146, XPA, SLC12A9, TTI2, GSTK1, ZKSCAN2, ZC3H3, PRRT4, MAP2K7, ATP6V1G3, C2orf69, RAB5IF, HHIPL2, CDYL, NLRP10, GABRA5, DNAI1, CCNY, OSTF1,
PRKCZ, ZNF316, OPRD1, NHP2, ACTN4, EEF1AKMT2, CFAP69, LGALS4, SAFB2, TNFSF8, C1orf210, ZNF282, TCIM, OSBPL6, CARMIL1, RAB7A, MINDY3, ZNF672, SOST, SEH1L, ARL14, LRRTM3, CREM, METTL4, SCNN1A,
ARL14EPL, TMEM131, ACADVL, SBNO2, P2RY6, RAB8B, PIGM, ASTN2, CTSW, SCFD2, MTPN, DHDH, KLHL15, RAB3IP, ROBO3, IFI44L, SPP2, EDEM2, RRP9, EEA1, CPLANE2, FAT1, PARP16, CCNT1, HIVEP3,
TAX1BP1, ZNF239, PAQR9, SYTL1, RFC5, HTRA4, KCNS2, BAX, C17orf75, CNOT8, THOC2, LIFR, HILPDA, FLVCR1, FGFR1OP2, PIP5K1C, EPC1, CRISPLD1, ZKSCAN3, TRIM40, SPICE1, ADAM18, WFDC9, HLF, SLC6A2,
MGAT4A, ZNF287, SPAG16, RFT1, AGXT2, OR52B4, POLD3, TTC24, LHFPL1, DENND4C, AP1S2, CCDC110, LRRIQ1, BRIX1, MAMSTR, BRAP, CCDC28B, CSAD, MUCL3, ADCY1, ACADM, CYFIP2, UVRAG, PTPRR, ZAN,
SLC9A3, TNNT2, CCDC13, LPAR2, ERP27, C11orf52, HTR4, PWWP2B, IFT43, MORC4, APBA2, CLEC6A, TBP, GAL3ST3, METTL3, NUP62, GOLGA1, NUP85, CHST15, SKA2, OMA1, TMEM167B, GMEB2, YIPF1, CLEC12B,
TRIO, STC1, UBE2W, METTL24, MIER2, ARMH1, DCUN1D5, TTLL11, ACVR2A, CIDEC, MYO7A, WDR38, RASA3, TIMM21, PIK3R1, MYO1F, IL12RB2, DKK1, CCNO, GATA6, STX2, TPRG1, IL18RAP, RPS6KA1, PCDHGB3,
HMGCL, KRT16, PLCH2, KIAA1549L, NLRP4, ZNF426, GIMAP1-GIMAP5, MSC, RHOBTB1, PRKAG1, DPYD, FAM81A, DERL1, IZUMO1R, PRM3, ASPRV1, TPST2, MAPK10, SLCO5A1, SCRT2, BRSK2, GRIPAP1, MIA3, BAZ1B, KRTAP15-1,
SLC22A12, SYNE2, C3orf62, RNF4
